Organism: Synechococcus elongatus PCC 7942
Source: iModulonDB, dataset elprecise300
Method: independent component analysis of an RNA expression compendium
Expression variance explained: 0.69%

Member genes:
- Synpcc7942_0063
- Synpcc7942_0353
- Synpcc7942_0383
- Synpcc7942_0630
- Synpcc7942_1281
- Synpcc7942_1343
- Synpcc7942_1344
- Synpcc7942_1361
- Synpcc7942_1426
- Synpcc7942_1648
- Synpcc7942_1744
- Synpcc7942_1866
- Synpcc7942_1948
- Synpcc7942_2022
- Synpcc7942_2046
- Synpcc7942_2178
- Synpcc7942_2204
- Synpcc7942_2205
- Synpcc7942_2206
- Synpcc7942_2230
- Synpcc7942_B2654

iModulon: unchar_9 iModulon
Category: uncharacterized
